Organism: Sus scrofa
Source: Gene Ontology annotations
Aspect: biological process
Evidence codes: IBA biological aspect of ancestor

Genes annotated directly (2):
- SLC66A1 (solute carrier family 66 member 1): involved in, IBA
- TMEM44 (transmembrane protein 44): involved in, IBA

GO term: basic amino acid transmembrane export from vacuole
The directed movement of basic amino acids out of the vacuole, across the vacuolar membrane.
Identifier: GO:0034488
Parent terms: is a amino acid transmembrane export from vacuole; is a vacuolar amino acid transmembrane transport; is a basic amino acid transmembrane transport
